Disease: Blastic plasmacytoid dendritic cell neoplasm (BPDCN)
Species: Homo sapiens
Database: DisGeNET, all sources
UMLS: C4509017
Class: Neoplastic Process

Score below 0.1, mostly text-mined (9):
- IL3RA (interleukin 3 receptor subunit alpha)
- NCAM1 (neural cell adhesion molecule 1)
- IL3 (interleukin 3)
- ETV6 (ETS variant transcription factor 6)
- MYC (MYC proto-oncogene, bHLH transcription factor)
- ZRSR2 (zinc finger CCCH-type, RNA binding motif and serine/arginine rich 2)
- TET2 (tet methylcytosine dioxygenase 2)
- PBRM1 (polybromo 1)
- ASXL1 (ASXL transcriptional regulator 1)
